ketoreductase activity
Macaca mulatta, Gene Ontology annotations

Catalysis of the reduction of a ketone group to form the corresponding alcohol.

Identifier: GO:0045703
Parent terms: is a oxidoreductase activity, acting on CH-OH group of donors
Aspect: molecular function
Evidence codes: IEA electronic annotation; ISS sequence or structural similarity

Genes annotated directly (2):
- AKR1C1 (aldo-keto reductase family 1, member C1 (dihydrodiol dehydrogenase 1; 20-alpha (3-alpha)-hydroxysteroid dehydrogenase)): enables, ISS
- LOC711440 (aldo-keto reductase family 1 member C3): enables, IEA
